GO term: response to peptide
Species: Canis lupus familiaris
Database: Gene Ontology annotations
Description: Any process that results in a change in state or activity of a cell or an organism (in terms of movement, secretion, enzyme production, gene expression, etc.) as a result of a peptide stimulus.
Identifier: GO:1901652
Parent terms: is a response to chemical
Child terms with annotated genes: response to cytokine (416); cellular response to peptide (1)
Aspect: biological process
Further genes annotated only to more specific terms: 416
Evidence codes: IEA electronic annotation

Genes annotated directly (1):
- FBN1 (fibrillin 1): involved in, IEA
